Cell type: Epi_gcm2, Thymus
Species: Homo sapiens
Database: singleCellBase
Papers: A cell atlas of Human thymic development defines T cell repertoire formation
Tissue: Thymus

Markers, PMID 32079746 (20):
ATP1A1, ATP1B1, ATP6AP2, CASR, CD9, GATA3, GCM2, ID4, IGFBP5, KANSL1L, LAPTM4B, MAFB, NRN1, PTH, PTN, PVALB, RALB, SPTBN1, TIMP3, VMO1
